Organism: Homo sapiens
Source: MSigDB 2026.2.Hs, GO biological process

Members (9):
CALHM6 CD160 CD226 CLNK HLA-E HLA-F HLA-G KIR2DL4 RAET1G

Set: GOBP_NATURAL_KILLER_CELL_CYTOKINE_PRODUCTION
natural killer cell cytokine production
Exact source: GO:0002370
